Transcription factor: MSC (musculin)
Species: Homo sapiens
Database: ChEA3 tissue library, urinary
Content: genes co-expressed with the factor in samples of this tissue

Co-expressed genes (300):
NMRK2, SST, OR4A47, PLK5, ZYG11AP1, RP11-269M20.2, SCRT1, CATSPERG, SPON2, MTNR1B, FAM124A, NR0B2, PLA1A, CFAP61, CSF1, TM4SF19, DDIT3, TRIM63, SV2B, CBLIF, XKR3, SQSTM1, OR4R2P, CDH17, F10,
RP11-309L24.4, OR4A46P, CD70, CCL26, IFNB1, SPANXC, SPANXN5, PKD1L2, PTPRN, CDC37P1, ASPHD1, ADORA1, AKR1B10, GPR143, MYO7B, CTD-3187F8.12, SS18L1, OASL, RP11-511B7.1, CAPG, HMGB4, TMEM92, RRAD, PSME2P2, CTB-31N19.2,
TNFRSF14, EBI3, IFI35, PRAME, EPDR1, LGALS3BP, RP11-235D19.4, RP11-274E7.2, KLHL38, ESPNL, P2RX6, LY96, HTATIP2, RP11-274M17.1, DNAH5, RP11-216M21.4, SPANXD, CCDC70, SNX18P12, SIGLECL1, IKBKG, SLC51B, SNRPGP16, LINC03043, RP1-203P18.1,
EMP3, CTD-2616J11.11, IL4I1, FTH1P7, NAMPTP1, HMOX1, RP11-127H13.1, TALDO1, IFNL3, SQOR, SPSB2, TRIM47, AC023347.2, ATP6V1C1, RP11-959F10.4, PRKAG2, NRG1, RP11-134F2.7, SPX, SERPINA7, HLA-B, TDO2, AKR1B1P2, DCDC2C, PSME2,
AC006483.5, P2RX6P, DHX58, RP11-757O6.6, TRIM21, SDCBP, CTB-31N19.4, CACYBPP2, GBA1, CT45A6, IFI30, G0S2, CLCN7, C8G, HHIPL2, CSF2, NQO1, PSMB8, FRG1CP, ARPC1B, PPIA, PPIAP22, TRAF1, SCGB1D2, CD63,
HSPE1P20, TSPAN4, ASCL1, SPANXB1, BCO1, LAT, HABP2, FTH1P12, CATSPER1, CH17-78J1.1, PLOD3, NOP56P3, RAB42, NFKBIE, SNRPEP2, TTLL6, C6orf58, SNX18P25, AC079325.6, RPL23AP14, RP11-24M17.3, FABP6, GOLGA8EP, EEPD1, AKR1B1P1,
IFNL2, SLC67A1-AS, NCF2, GMPSP1, RP11-1180F24.1, TNFSF9, HEXB, SAP30BP, OR4A40P, TMEM270, QTGAL, COPZ2, STARD3NL, AMDHD2, RPL23AP93, TMSB10, LIMK1, NT5C3A, NOP56P1, TRIP6, RP11-736N17.11, TRIM16L, UGT1A8, RP5-1097F14.1, SULT1C2,
RGS20, AP000350.10, RP11-488C13.1, ANGPTL2, B4GALNT1, CDR2, OR2S1P, NMI, IGFBP6, RP11-644F5.15, PPIC, CHST11, DOK4, NAGPA, HLA-A, HSPB2-C11orf52, HRCT1, RAB5IF, XAGE3, TRPC2, TMEM208, PSMC2, HSPE1P4, OSGIN1, UBE2Z,
GALNT9, OR2S2, FAS, NR0B1, ANXA5, SLC8A2, PPIAP2, FGFR4, DOK1, ATP11A, NTSR2, RP11-309L24.6, SPHK1, FJX1, IFNL1, AC073610.5, LA16C-60G3.6, SNX8, ALG1, C1QL1, RP11-254G11.1, TK1, ROM1, PRSS36, CT45A3,
IFI27L2, NR1H4, HSPB1P2, TFE3, TM4SF19-DYNLT2B, RHEB, PSMB9, ASPH, TICAM2, NCS1, CHPF2, CTSL, FIBCD1, UBC, SLC25A22, BIVM, SHISAL1, BTG4, RP11-435I10.3, TOMM22P6, BFSP1, RP4-765C7.2, ZP3, TRBV23-1, RPL21P33,
FDXR, OSGIN2, RP11-270C12.3, MRPS21P1, MRPL17, GGT4P, PPIAP31, HM13, SELENOM, LGALS1, RP11-307P22.1, KCP, TUBA4A, TUBB4A, UNC93B4, STAMBPL1, ARMC10P1, TXN, RP13-824C8.2, CREB3, ADGRE5, KRT18P22, APBB1IP, SLC66A1LP, AC104534.3,
ABHD17AP1, SPR, ZNF408, CHCHD3, CCNHP1, TMEM179, PSMD13, RP11-570P14.1, TXNRD1, AP1S1, PDZD11, RP11-79P5.10, LDHAP5, PCOTH, SLC4A2, RP11-339A7.1, RHBDF2, BUD23, ZDHHC11B, WBP2, RP11-575C1.1, PPP1R14BP3, DBI, YKT6, GMPPA
